increased transcriptional readthrough
Schizosaccharomyces pombe, PomBase single-locus phenotype annotations

A phenotype in which a transcript, i.e. an RNA molecule synthesized on a DNA template by RNA polymerase, is longer than normal due to transcription beyond the normal termination site.

Identifier: FYPO:0003049
Synonyms: increased transcript length due to transcriptional readthrough
Parent terms: is a abnormal transcript length
Child terms with annotated genes: increased transcriptional readthrough at RNA polymerase III-transcribed genes (2)

Genes whose perturbation gives this phenotype (10):
- dis3 (3'-5' exoribonuclease subunit Dis3): dis3+ (wild_type, Knockdown, transcript expression level) PMID:25240800; dis3-exo- (amino_acid_mutation, Not assayed or wild type, transcript expression level) PMID:25240800; dis3-ts4 (unknown, Not assayed or wild type, transcript expression level) PMID:25240800
- iss1 (fip1-like pre-mRNA polyadenylation factor): iss1-deltaC38 (partial_amino_acid_deletion, Not assayed or wild type, transcript expression level) PMID:32101745
- pfs2 (mRNA cleavage and polyadenylation specificity factor complex, WD repeat protein Pfs2): pfs2-11 (unknown, Not assayed or wild type, transcript expression level) PMID:15743824
- rna14 (cleavage and polyadenylation specificity factor complex subunit Rna14): rna14-A394E (amino_acid_mutation, Not assayed or wild type, gel electrophoresis) PMID:30076928; rna14-11 (amino_acid_mutation, Not assayed or wild type, transcript expression level) PMID:26581324
- rrp41 (exosome 3'-5' phosphorolytic exoribonuclease Rrp41): rrp41+ (wild_type, Knockdown, transcript expression level) PMID:25240800
- rrp6 (exosome 3'-5' exoribonuclease subunit Rrp6): rrp6delta (deletion, transcript expression level) PMID:22144463
- seb1 (poly(A)site selection protein Seb1): seb1-S22D,K25E,K124E (amino_acid_mutation, Not assayed or wild type, transcript expression level) PMID:28367989; seb1+ (wild_type, Knockdown, transcript expression level) PMID:27582274; seb1+ (wild_type, Knockdown, Chromatin immunoprecipitation experiment) PMID:27401558; 7 more
- sme2 (ncRNA): sme2deltaE (partial_nucleotide_deletion, Not assayed or wild type, transcript expression level) PMID:22582262; sme2deltaF (partial_nucleotide_deletion, Not assayed or wild type, transcript expression level) PMID:22582262
- ssu72 (RNA polymerase II CTD phosphatase Ssu72): ssu72delta (deletion, transcript expression level) PMID:31269446; ssu72delta (deletion, gel electrophoresis) PMID:31269446
- swd22 (Set1C-histone-H3K4 methyltransferase complex subunit Swd2): swd22delta (deletion, transcript expression level) PMID:31269446; swd22delta (deletion, gel electrophoresis) PMID:31269446

Further genes annotated to more specific terms (1):
sen1
